PCGF2 27294783 Chip-Seq ESCs Mouse
Mus musculus, Enrichr library ChEA 2022

Study: PMID:27294783
Set type: target genes near binding peaks of a transcription factor in ChIP experiments
Resource: https://maayanlab.cloud/chea3/

Genes (385):
Pign, Slco4c1, Slc39a10, Ormdl1, Ptma, Rnf149, Nbeal1, Ankrd23, Pgap1, Il1rl2, Lancl1, Fam124b, Itm2c, Serpine2, Fastkd2, Tns1, En1, Hspe1, Lypd1, Carf, Ptpn4, Sema4c, Msc, Tsn, B3gnt7,
Ly96, Kcnq5, Map4k4, Gigyf2, Efhc1, Adhfe1, Ccdc93, Ttll4, Uggt1, Sox17, Sgpp2, Tmem14a, Nrp2, Gtf3c3, Fam174a, Kcnj13, Npbwr1, Plekhb2, Mars2, Stradb, Unc50, Icos, Dock10, Dnpep, Hdac4,
Sphkap, Col4a3, Smap1, Il1r2, Cops5, Uxs1, Jph1, Clk1, Ikzf2, Fbxo36, Rab17, Plekhm3, Pde6d, Pecr, Ankrd44, Dytn, Rpe, Myo1b, Cyp20a1, Mrps9, Actr1b, Stau2, Ccnyl1, Mstn, Sctr,
Armc9, Crispld1, Atp6v1h, Mff, Tmbim1, Ino80d, Fam168b, Cpa6, Fn1, Slc16a14, Arhgef4, Lrrfip1, Tbc1d8, Osgepl1, Ndufb3, Gmppa, Dst, Efhd1, Mitd1, Ica1l, Mybl1, Aff3, Nab1, Creb1, Klf7,
Rpl37a, Ncoa2, Rbm44, Bag2, Creg2, Zfand2b, Mfsd6, Tmem177, Hsfy2, Pid1, Inhbb, B3gat2, Tmem185b, Cps1, Lonrf2, Cdh7, Chst10, Gli2, Cdh20, Steap3, Pam, Asb1, Rrs1, Farsb, Stk17b,
Sulf1, Obsl1, Kcne4, Gulp1, Fzd7, Cd28, Stat4, Mrpl30, Unc80, Slc9a4, Tmem131, Usp40, Ankrd39, Mrpl15, Coq10b, Col19a1, Acadl, Pkhd1, Insig2, Igfbp5, Rab23, Xkr9, Rufy4, Ctla4, Asb18,
Pikfyve, Sgk3, Kctd18, Khdrbs2, Atic, Col4a4, Slc9a2, Wnt10a, Arid5a, Il1rl1, Nmur1, Irs1, Hecw2, Inpp4a, Cflar, Ngef, Cdk15, Cyp27a1, Bard1, Fhl2, Spag16, Sp140, Rab3gap1, Slco5a1, Arfgef1,
Gdap1, Gpr45, Scg2, Pth2r, Col5a2, Ptpn18, Cops7b, Fam178b, Cdh19, Kif1a, Mcm3, Slc67a2, Tm4sf20, Lypla1, Vwc2l, Slc4a3, Trpa1, Ndufa10, Hdlbp, Lipt1, Ccdc150, Igfbp2, Slc19a3, Agfg1, Arl4c,
Hspd1, Casp8, Il18rap, Slc40a1, Cnga3, Epha4, Tcea1, Mrpl44, Mlph, Ndufs1, Sned1, Pard3b, Trip12, Sumo1, Spata3, Otos, Mgat4a, Hs6st1, Oprk1, Tsga10, Dner, Mreg, Speg, Prex2, Tmeff2,
Cdk5r2, Lactb2, Cnnm4, Cox5b, Gpr39, Bmpr2, Cfc1, Ppip5k2, Stk25, Ube2f, Zcchc2, Smarcal1, Lyg2, Sntg1, Rpl31, Gpc1, Nhej1, Il17a, Stat1, Gin1, Dsel, St18, Ddx18, Pcmtd1, Ihh,
Lgsn, Il18r1, Adam23, Rdh10, Lman2l, Vcpip1, Imp4, Inpp1, Erbb4, Abca12, Rims1, Bcl2, Myl1, Nck2, Wdr12, Actr3, Pms1, Tram2, Ppil3, C1ql2, Spats2l, Tram1, Mdh1b, Il17f, Cnnm3,
Cab39, Stk36, Serpinb8, Lyg1, Bend6, Tmem163, Vil1, Fzd5, Fam117b, Mpp4, Zranb3, Rev1, Ube2w, Zdbf2, Inpp5d, Slc35f5, Raph1, Kcnb2, Spp2, Pdcd1, Bivm, Cops8, Dis3l2, Wdr75, Npas2,
Prlh, Tgfbrap1, Tmem70, Tnfrsf11a, Serpinb2, Sp100, Rgs20, Cxcr1, Satb2, Fam135a, Nms, Tnp1, Als2, Paqr8, Col3a1, Terf1, Ptp4a1, Rp1, Pdcl3, Idh1, Dgkd, Agap1, Ap1s3, Mogat1, Gpr55,
Pi15, Serpinb11, Asnsd1, Rb1cc1, Des, Cryga, Col9a1, Sf3b1, Phf3, Rfx8, Trpm8, Ogfrl1, Rhbdd1, Atg16l1, Dpp10, St8sia4, Tmem182, Xrcc5, Prim2, Ano7, Tpp2, Gls, Cul3, Rpl7, Vma22,
Boll, Ankar, Aox1, Abi2, Xkr4, Bzw1, Gsta3, Prdm14, Twist2, Usp37, Il1r1, Gbx2, Nppc, Pax3, Trak2, Hibch, Txndc9, Nif3l1, Neurl3, Ercc5, Plcl1, Zap70, Phlpp1, Cspp1, Farp2,
Serpinb5, Ccl20, Rnf152, Mgat5, Marco, Sh3bp4, Eif5b, Lmbrd1, Nckap5, Eya1
